GOBP_NEGATIVE_REGULATION_OF_JNK_CASCADE
Mus musculus, MSigDB 2026.2.Mm, GO biological process

negative regulation of JNK cascade

Exact source: GO:0046329

Members (43):
Ceacam1, Trib1, Mapk8ip1, Marveld3, Pdcd4, Prkn, Akt1, Hdac3, Sirpa, Pafah1b1, Rgs2, Dnaja1, Dusp19, Trp73, Cdc42se1, Dact1, Klhl31, Sh3rf2, Hipk3, Sfrp5, Zmynd11, Ptpn22, Per1, Sfrp2, Mecom,
Sfrp4, Dusp10, Prmt1, Aida, Dusp3, Itch, Nppa, Men1, Gps2, Sfrp1, Taok3, Fktn, Cyld, Gstp3, Ncor1, F2rl1, Gstp1, Gstp2
